Organism: Homo sapiens
Source: Gene Ontology annotations
Aspect: cellular component
Evidence codes: EXP inferred from experiment; IBA biological aspect of ancestor; IC inferred by curator; IDA direct assay; IEA electronic annotation; IMP mutant phenotype; ISS sequence or structural similarity; NAS non-traceable author statement; TAS traceable author statement

Genes annotated directly (314):
- B4GALT1: located in, NAS PMID:34125364; TAS; IEA
- B4GALT4 (beta-1,4-galactosyltransferase 4): located in, IDA PMID:32827291; TAS; IEA
- ARL1: located in, EXP PMID:11303027; EXP PMID:12972563; IEA
- ST6GAL1: located in, IDA PMID:20378551; TAS
- CABP1: located in, IDA PMID:19338761
- RHOU: located in, EXP PMID:16046391; EXP PMID:16472646; EXP PMID:17620058; IEA
- PAQR4: located in, IDA PMID:32291319; IEA
- SLC35A5 (solute carrier family 35 member A5): is active in, IDA PMID:30641943; IBA | located in, IEA
- TMCO1: located in, EXP PMID:10393320; IEA
- GPHRA: located in, EXP PMID:18794847; IEA
- HLA-F: located in, IDA PMID:16709803; TAS; IEA
- FKRP: is active in, IBA | located in, EXP PMID:17554798; EXP PMID:21886772; EXP PMID:25279699; IDA PMID:26923585; 3 more
- ZDHHC8: located in, EXP PMID:16647879; EXP PMID:26535572; EXP PMID:34599882; TAS; 1 more
- PLPP3: located in, EXP PMID:23591818; IEA
- SLC35A1 (solute carrier family 35 member A1): is active in, IBA | located in, TAS; IEA; ISS
- TLR9: located in, EXP PMID:38169466; TAS; IEA
- PAQR3: is active in, IDA PMID:26311497 | located in, EXP PMID:18547165; TAS; IEA
- RAB43: located in, IDA PMID:16086013
- GOLGA3: is active in, IBA | located in, IDA PMID:14522980; TAS PMID:9295333
- CRACR2A: located in, EXP PMID:27016526; IDA PMID:27016526; IEA
- CHST12: located in, NAS PMID:10781601; TAS; IEA
- SLC35B2: is active in, IBA; IEA | located in, IDA PMID:12716889; EXP PMID:35325049; TAS; IEA
- SLC35F2 (solute carrier family 35 member F2): located in, EXP PMID:40526720; IEA
- RTN3: located in, EXP PMID:15286784; EXP PMID:16054885; EXP PMID:16979658; EXP PMID:29117567; 1 more
- ST8SIA2: located in, EXP PMID:11744634; EXP PMID:9852130; TAS; IEA
- COG4: located in, NAS PMID:27066481; TAS; IEA
- ARMH3: located in, IDA PMID:31519766; IEA
- TMC8: located in, EXP PMID:18158319; IEA
- XYLT1: located in, IDA PMID:16571645; EXP PMID:23982343; EXP PMID:28462984; TAS; 1 more
- ATP6AP1 (ATPase H+ transporting accessory protein 1): located in, NAS PMID:32001091
- COG7: located in, EXP PMID:11980916; NAS PMID:27066481; TAS; IEA
- KDELR1: located in, IDA PMID:18086916; EXP PMID:2172835; EXP PMID:30846601; IDA PMID:8392934; 2 more
- GOLGA1: located in, EXP PMID:10209123; EXP PMID:10209125; EXP PMID:12972563; EXP PMID:9324025; 1 more
- RAB30: located in, EXP PMID:22188167; TAS; ISS; IEA
- ZDHHC9: located in, IDA PMID:16000296; EXP PMID:27481942; TAS; IEA
- CSGALNACT2: located in, NAS PMID:11788602; TAS
- YIF1B: is active in, IBA | located in, EXP PMID:26077767; IEA
- GPR108: located in, EXP PMID:32280726; IEA
- TPTE2: located in, EXP PMID:14659893; TAS; IEA
- AP1G2: located in, EXP PMID:11333915; EXP PMID:9762922; TAS; IEA
- SPRING1: located in, IDA PMID:32111832; IEA
- ZDHHC20 (zDHHC palmitoyltransferase 20): located in, IMP PMID:29326245; TAS; IEA
- WHAMM: located in, IDA PMID:18614018; TAS
- ZDHHC17: is active in, IBA | located in, EXP PMID:15603740; IDA PMID:18794299; IEA
- ACER2: is active in, IBA | located in, EXP PMID:16940153; IDA PMID:20089856; TAS; IEA
- COPB2: located in, NAS PMID:33378371; TAS; IEA
- GOSR2: located in, IDA PMID:9349823; TAS; IEA
- GOLGA7: located in, IDA PMID:14522980; IDA PMID:16000296; TAS; IEA
- SREBF2: located in, EXP PMID:26311497; EXP PMID:28849786; TAS; IEA
- APH1A: located in, NAS PMID:15274632
- PGAP3: is active in, IBA | located in, IDA PMID:24439110; IEA
- GNPTAB: located in, EXP PMID:16120602; EXP PMID:16200072; EXP PMID:21719679; IDA PMID:23733939; 4 more
- COPA: located in, NAS PMID:33378371; TAS; IEA
- MARCHF2: located in, IDA PMID:23818989; IEA
- OAS2: located in, IDA PMID:40412389; IEA
- UXS1: is active in, IDA PMID:40836090 | located in, TAS
- FTCD: is active in, IBA | located in, IDA (part of hepatocyte) PMID:14697341; ISS; IEA
- MARCHF8: located in, EXP PMID:32934085; IEA
- RAB33B: located in, IDA PMID:32960676; TAS; IEA
- SLC35B4: is active in, IBA | located in, TAS
- PKMYT1: located in, EXP PMID:9001210; IEA
- CHST5: located in, NAS PMID:12855678; TAS; IEA
- GORASP2: located in, EXP PMID:10487747; EXP PMID:11101516; IDA PMID:27062250; TAS; 1 more
- ARF4: located in, IDA PMID:25673879
- GBP1: located in, EXP PMID:15937107; IEA
- CLCN3: located in, EXP PMID:12471024; IEA
- GOSR1: is active in, IBA | located in, IDA PMID:21669198; TAS; IEA
- TMED10: located in, EXP PMID:10852829; EXP PMID:12237308; EXP PMID:21219331; EXP PMID:9382861; 3 more
- STX6: located in, EXP PMID:23818989; TAS; IEA
- GLIPR2: located in, IDA PMID:11865038; IEA
- ST8SIA4: located in, EXP PMID:9852130; TAS; IEA
- RER1: is active in, IBA | located in, IDA PMID:9309388; IEA
- ARFGEF2: located in, IDA PMID:10716990; IDA PMID:12571360
- TRAF3IP3 (TRAF3 interacting protein 3): located in, EXP PMID:26195727; IDA PMID:31390091; IEA
- DHCR24: located in, EXP PMID:11007892; IEA
- ZDHHC4: located in, EXP PMID:26535572; IEA
- STING1: located in, IDA PMID:29973723; EXP PMID:30842653; EXP PMID:34903048; EXP PMID:36808561; 2 more
- APH1B: located in, NAS PMID:15274632
- USO1: located in, EXP PMID:19454686; TAS PMID:9478999; TAS; IEA
- NAA60: is active in, IBA | located in, IDA PMID:21981917; IDA PMID:25732826; EXP PMID:38480682; IEA
- SYT4: located in, NAS PMID:26750488
- COG6: located in, NAS PMID:27066481; TAS; IEA
- ARFGAP1 (ARF GTPase activating protein 1): is active in, ISS; IBA
- C6orf89: is active in, IBA | located in, IDA PMID:23460338; IEA
- FURIN: is active in, IBA | located in, IMP PMID:11799113; IMP PMID:9130696; TAS
- ATL1: located in, EXP PMID:14506257; EXP PMID:17321752; IEA
- SLC39A13: located in, IC PMID:21917916; IDA PMID:31412620; IEA
- SLC35A4 (solute carrier family 35 member A4): is active in, IBA | located in, IDA PMID:28167211; EXP PMID:38580077; TAS; IEA
- HLA-E: located in, EXP PMID:17179229; TAS; IEA
- APOO (apolipoprotein O): located in, IDA PMID:25764979; IEA
- ZDHHC2: located in, EXP PMID:18508921; EXP PMID:22034844; TAS; IEA
- PCSK7: is active in, IBA | located in, IDA PMID:9341152; TAS
- SH3GLB1: located in, EXP PMID:21068542; IEA
- ABCA12: located in, IDA PMID:17927575; IEA
- ARHGAP32: located in, EXP PMID:17663722; IEA
- YIPF6: located in, EXP PMID:27999994; IEA
- SLC30A1 (solute carrier family 30 member 1): located in, EXP PMID:18158319; IEA
- FAM20B (FAM20B glycosaminoglycan xylosylkinase): located in, EXP PMID:19473117; TAS; IEA
- ZDHHC19: located in, IDA PMID:20074548; IEA
- PMEPA1: is active in, IBA | located in, IDA PMID:20129061; IEA
- MTOR: located in, EXP PMID:14578359; IEA
- CSGALNACT1: located in, NAS PMID:11514575; TAS
- NCSTN: located in, NAS PMID:15274632
- CAV1: located in, IDA PMID:11294831; TAS; IEA
- HACE1: is active in, IBA | located in, IDA PMID:21988917
- MALL: located in, IDA PMID:11294831
- SLC30A10 (solute carrier family 30 member 10): located in, EXP PMID:22706290; EXP PMID:27226609; IEA
- TNKS: located in, EXP PMID:22864114; IEA
- ATP2C2: is active in, IBA | located in, TAS
- COG2: located in, NAS PMID:27066481; TAS; IEA
- ALDH7A1: is active in, IDA PMID:31492851 | located in, EXP PMID:31492851; IEA
- COG8: located in, NAS PMID:27066481; TAS; IEA
- GRINA: located in, IDA PMID:25764978
- PI4KB: located in, EXP PMID:24672044; IDA PMID:27009356; EXP PMID:28289207; TAS; 1 more
- BET1: located in, TAS PMID:8621431; TAS; IEA
- CLN3: located in, IDA PMID:10191111; IDA PMID:9949212; TAS; IEA
- TMC6: located in, EXP PMID:18158319; IEA
- CREB3: located in, IDA PMID:20091349; TAS
- ICA1: located in, IDA PMID:12682071; IEA
- ASAP1: located in, IDA PMID:25673879
- ROCK1: located in, EXP PMID:12773565; IEA
- CLEC2B: located in, EXP PMID:23929856; IEA
- KIAA0319L: located in, EXP PMID:26814968; IEA
- COG5: located in, NAS PMID:27066481; TAS; IEA
- RHBDF1: located in, EXP PMID:15965977; IDA PMID:18832597; IEA
- RAB14: located in, EXP PMID:16962593; IEA
- MAP4K2: located in, TAS PMID:8643544; IEA
- SLC26A9: is active in, IDA PMID:26801567
- VAPA: located in, IDA PMID:24209621
- COPE: located in, NAS PMID:33378371; TAS; IEA
- PLA2G4A: located in, IDA PMID:11375391; IEA
- SMPD3: located in, EXP PMID:10823942; IEA
- TAPBP: located in, IDA PMID:11884415
- SACM1L (SAC1 like phosphatidylinositide phosphatase): located in, IDA PMID:29461204; EXP PMID:31806350; TAS; IEA
- PSENEN: located in, NAS PMID:15274632
- CBFA2T3: located in, EXP PMID:11823486; IEA
- SCAP: located in, EXP PMID:26311497; IDA PMID:32111832; TAS; IEA
- COG1: located in, NAS PMID:27066481; TAS; IEA
- TNFRSF1A: located in, IDA PMID:22801493; IEA
- GOLGB1: located in, TAS PMID:8198703; TAS; IEA
- ATP6V1D: located in, NAS PMID:32001091
- RXYLT1: located in, EXP PMID:25279699; IDA PMID:29477842; TAS; IEA
- FAIM2: located in, IDA PMID:25764978
- RAB10: located in, EXP PMID:23263280; IEA
- HYAL2: located in, ISS PMID:21740893
- RAB40C: located in, IDA PMID:35512830; IEA
- ATP6V0A2: located in, NAS PMID:32001091
- VPS13B: located in, IDA PMID:25492866
- B3GALT4: is active in, IBA | located in, TAS; ISS; IEA
- PGAP2: located in, EXP PMID:10585768; IEA; ISS
- MGAT1: located in, IDA PMID:20378551; IEA
- CHST2: located in, NAS PMID:12855678; TAS; IEA
- RTN1: located in, IDA PMID:12873973; IEA
- EMP2: located in, EXP PMID:18400107; IEA
- QSOX1: located in, IDA PMID:17331072; EXP PMID:23704371; IDA PMID:29757379; IEA
- DOP1B: located in, ISS; IEA; ISS PMID:16301316
- NMNAT2: located in, EXP PMID:16118205; TAS; IEA
- ABCA6: located in, IDA PMID:24028821; IEA
- PGAP4: is active in, IBA | located in, IDA PMID:29374258; IEA
- GBP4 (guanylate binding protein 4): located in, EXP PMID:21151871; IEA
- RAB6B: located in, EXP PMID:17707369; EXP PMID:18044744; IDA PMID:25492866; IEA
- SLC9D1: located in, IDA PMID:37554015; IEA
- SLC30A7: located in, EXP PMID:15525635; IEA
- FKTN: is active in, IBA | located in, IDA PMID:17034757; EXP PMID:25279699; IDA PMID:26923585; IDA PMID:29477842; 2 more
- SMPD4 (sphingomyelin phosphodiesterase 4): located in, EXP PMID:16517606; IEA
- ARF1 (ARF GTPase 1): located in, EXP PMID:17555535; TAS; IEA
- RNF125: located in, IDA PMID:17990982; IEA
- EXT1: located in, EXP PMID:10639137; EXP PMID:10679296; TAS PMID:12907669; TAS; 1 more
- MGAT2: is active in, IBA | located in, IDA PMID:20378551; TAS; IEA
- ZDHHC22 (zDHHC palmitoyltransferase 22): located in, EXP PMID:16647879; IEA
- LYSET (lysosomal enzyme trafficking factor): located in, EXP PMID:33252156; EXP PMID:36074821; EXP PMID:36096887; IEA
- ATP6V0B: located in, NAS PMID:32001091
- ATP6V1H (ATPase H+ transporting V1 subunit H): located in, NAS PMID:32001091
- SCOC: located in, EXP PMID:11303027; EXP PMID:22354037; EXP PMID:24098481; IEA
- RAB6A (RAB6A, member RAS oncogene family): located in, EXP PMID:11071909; EXP PMID:23091056; IDA PMID:25962623; TAS; 1 more
- STEAP4: located in, EXP PMID:15897894; IEA
- ZDHHC7 (zDHHC palmitoyltransferase 7): located in, EXP PMID:22031296; TAS; IEA
- TAPBPL: located in, EXP PMID:23401559; IEA
- SGMS1: is active in, IBA | located in, IDA PMID:14685263; EXP PMID:17449912; TAS; IEA
- GALNT2 (polypeptide N-acetylgalactosaminyltransferase 2): located in, NAS PMID:9852147; TAS
- GLG1: is active in, IBA | located in, EXP PMID:2355176; TAS PMID:8985126; IEA
- COPG2: is active in, IBA | located in, NAS PMID:33378371; TAS; IEA
- ARFIP1 (ARF interacting protein 1): located in, IDA PMID:9038142
- RHEB: is active in, IEA | located in, EXP PMID:22002721; IEA
- ATP2C1: is active in, IBA | located in, IDA PMID:12804581; IDA PMID:21187401; TAS
- TBC1D20: located in, IDA PMID:17684057
- A4GALT: located in, NAS PMID:10748143; TAS; IEA
- SLC35A2: is active in, IBA | located in, EXP PMID:15932921; EXP PMID:24115232; IDA PMID:28167211; TAS; 1 more
- GBP2: is active in, IDA PMID:31091448 | located in, EXP PMID:21151871; IEA
- GRM6: located in, IDA PMID:17405131; IEA
- GPHRB: located in, EXP PMID:18794847; IEA
- KDELR3: located in, IDA PMID:18086916; TAS; IEA
- ABCB6: located in, EXP PMID:18279659; EXP PMID:21199866; EXP PMID:22226084; IEA
- ATP7B: located in, EXP PMID:9307043; TAS; IEA
- SLC2A1 (solute carrier family 2 member 1): is active in, IEA | located in, TAS
- SLC35A3: is active in, IBA | located in, EXP PMID:10393322; IDA PMID:23766508; IDA PMID:28167211; TAS; 1 more
- UBIAD1: is active in, IBA | located in, IDA PMID:23374346; IEA
- SLC9A8 (solute carrier family 9 member A8): located in, IDA PMID:15522866; TAS; IEA
- DIPK2A: located in, IDA PMID:18651652
- B4GAT1: located in, EXP PMID:19587235; EXP PMID:23359570; EXP PMID:25279699; NAS PMID:9405606; 2 more
- SCAMP5: located in, IDA PMID:19234194; IEA
- COPB1: located in, EXP PMID:11056392; EXP PMID:17451557; TAS PMID:1840503; NAS PMID:33378371; 3 more
- COPZ2: located in, NAS PMID:33378371; TAS; IEA
- SLC30A5: is active in, IDA PMID:11904301 | located in, IDA PMID:21887337; TAS
- ZDHHC15: located in, EXP PMID:16647879; ISS; IEA
- MMD2: located in, IDA PMID:22339580; IEA
- EXT2: located in, EXP PMID:10679296; TAS; IEA
- OSBP: located in, IDA PMID:24209621; IEA
- PLD3: located in, IDA PMID:29368044; IEA
- ATP6V0C: located in, NAS PMID:32001091
- NDFIP2: located in, EXP PMID:12796489; IEA
- TPST2 (tyrosylprotein sulfotransferase 2): located in, EXP PMID:25660941; TAS; IEA
- GOLPH3L: located in, IC PMID:23345592
- GOPC: located in, EXP PMID:23818989; IEA
- ENTPD4: located in, IDA PMID:9556635; TAS; IEA
- NRAS: located in, EXP PMID:15705808; EXP PMID:26701913; TAS; IEA
- RNASEK (ribonuclease K): located in, NAS PMID:32001091
- LITAF: located in, EXP PMID:16118794; IEA
- TMEM59: located in, EXP PMID:20427278; IEA
- TRIM23: located in, IDA PMID:9671726; IEA
- ATF6: located in, EXP PMID:12782636; TAS; IEA
- TPST1: located in, IDA PMID:16859706; EXP PMID:25660941; TAS; IEA
- COPZ1: located in, NAS PMID:33378371; TAS; IEA
- MR1: located in, EXP PMID:18068122; IEA
- TMBIM1: located in, IDA PMID:25764978
- B4GALNT1: located in, TAS; IEA; ISS
- SURF4: located in, EXP PMID:18287528; EXP PMID:30251625; EXP PMID:33186557; TAS; 1 more
- COPG1: is active in, IBA | located in, NAS PMID:33378371; TAS; ISS; IEA
- HAS2 (hyaluronan synthase 2): located in, EXP PMID:25795779; EXP PMID:30394292; IEA
- PXYLP1 (2-phosphoxylose phosphatase 1): located in, EXP PMID:24425863; TAS; IEA
- PTGES2: located in, IDA PMID:12835322; IEA
- NLRP3: located in, IDA PMID:23229815; EXP PMID:30487600; IEA
- ZDHHC18 (zDHHC palmitoyltransferase 18): located in, EXP PMID:35438208; IEA
- LARGE1: located in, EXP PMID:15661757; EXP PMID:15958417; EXP PMID:25279699; TAS PMID:9892679; 2 more
- ZDHHC3: located in, EXP PMID:16647879; EXP PMID:19001095; EXP PMID:21926431; EXP PMID:26535572; 3 more
- ITM2B: located in, EXP PMID:14656991; EXP PMID:19114711; IEA
- B3GALT6: is active in, IBA | located in, TAS
- IRGM: located in, IDA PMID:28389568; IEA
- ARFGEF1: located in, IDA PMID:10716990
- POMGNT1: is active in, IBA | located in, NAS PMID:11709191; IDA PMID:17034757; TAS; IEA
- LALBA: located in, NAS PMID:34125364; TAS
- PSEN1 (presenilin 1): located in, EXP PMID:10593990; NAS PMID:15274632; EXP PMID:8574969; IEA
- MAN1C1: is active in, IBA | located in, TAS PMID:10915796; TAS; IEA
- SCARB2 (scavenger receptor class B member 2): located in, TAS PMID:25202012
- STEAP2: located in, IDA PMID:12095985
- SORL1: located in, EXP PMID:11294867; EXP PMID:16174740; EXP PMID:17855360; EXP PMID:21385844; 3 more
- DSE: located in, EXP PMID:10679095; TAS; IEA
- CHPT1: is active in, IDA PMID:12221122 | located in, TAS; IEA
- GBP5: is active in, IDA PMID:31091448 | located in, EXP PMID:17266443; EXP PMID:21151871; EXP PMID:26996307; IEA
- ATP6V1F (ATPase H+ transporting V1 subunit F): located in, NAS PMID:32001091
- PJA2: located in, EXP PMID:21423175; IEA
- RRAS2: located in, EXP PMID:31130282; IEA
- ARCN1: located in, NAS PMID:33378371; TAS; IEA
- CHST4: located in, NAS PMID:12855678; TAS; IEA
- TMEM87A (transmembrane protein 87A): located in, EXP PMID:26157166; EXP PMID:32228863; IDA PMID:38992057; IEA
- PSEN2: located in, NAS PMID:15274632; EXP PMID:8574969; IEA
- HEPACAM2: located in, EXP PMID:19358830; EXP PMID:22864114; IEA
- VAMP4: located in, TAS PMID:9553086
- MBTPS2: is active in, ISS | located in, TAS; IEA
- RAB26 (RAB26, member RAS oncogene family): located in, IDA PMID:23105096; IEA
- YIF1A: is active in, IBA | located in, EXP PMID:15308636; EXP PMID:15990086; EXP PMID:26077767; IEA
- ADAM10 (ADAM metallopeptidase domain 10): located in, EXP PMID:12475894; IEA
- SLC10A7: located in, EXP PMID:29878199; IEA
- PI4K2B: located in, IDA PMID:11923287; IDA PMID:12324459; IEA
- NAPEPLD: located in, EXP PMID:25684574; IEA
- GCNT1: located in, EXP PMID:23027862; TAS; IEA
- DRD2: located in, EXP PMID:26535572; IEA
- FAM20C: located in, EXP PMID:32149426; IDA PMID:34349020; IEA
- IGF2R: located in, EXP PMID:18817523; IEA
- GOLGA4: located in, EXP PMID:10209123; EXP PMID:10209125; EXP PMID:11303027; EXP PMID:14718928; 2 more
- ATP6AP2: located in, NAS PMID:32001091
- RAB11FIP3: located in, IDA PMID:25673879; IEA
- GNAI3: colocalizes with, IDA PMID:12642577
- RAB11A: located in, IDA PMID:25673879; IEA
- SLC35C1: is active in, IBA; IEA | located in, IDA PMID:11326279; TAS; IEA
- UGCG: located in, IDA PMID:12873973; TAS; IEA
- KPNA2: located in, EXP PMID:17596301; IEA
- HAS3: located in, EXP PMID:25795779; IEA
- LARGE2: located in, EXP PMID:15661757; TAS; IEA
- SGMS2: is active in, IBA | located in, IDA PMID:14685263; IEA
- ACER3: located in, IDA PMID:11356846; IEA
- MANEA: is active in, IDA PMID:15760709; IBA | located in, TAS; IEA
- ARFGAP3: is active in, IDA PMID:20858901; IEA | located in, IEA
- ST6GALNAC1: is active in, IDA PMID:16319059; IDA PMID:35303419; IBA | located in, TAS; IEA
- PI4K2A: located in, IDA PMID:12324459
- CLSTN1: located in, EXP PMID:17332754; EXP PMID:21385839; IEA
- BLZF1 (basic leucine zipper nuclear factor 1): is active in, IBA | located in, EXP PMID:11739401; TAS; IEA
- GPSM1: colocalizes with, IDA PMID:12642577 | located in, IEA
- ST3GAL2: located in, IDA PMID:25916169; TAS
- SLC35G3: is active in, ISS | located in, IEA
- GLT8D1: located in, EXP PMID:34746377; IEA
- LMAN1: is active in, IBA | located in, TAS PMID:7876089; IEA
- CASD1 (CAS1 domain sialic acid O acetyltransferase 1): is active in, IBA | located in, IDA PMID:26169044; IEA
- ERGIC1: is active in, IBA | located in, EXP PMID:15308636; IEA
- SLC35B3: is active in, IDA PMID:16492677; IBA | located in, TAS; IEA
- STX5: is active in, IBA | located in, EXP PMID:27795424; TAS; IEA
- ATG9A: located in, IDA PMID:27663665; IEA
- ACBD3: is active in, IBA | located in, EXP PMID:22124328; IDA PMID:27009356; EXP PMID:30755512; EXP PMID:31381608; 2 more
- GABARAPL2: located in, IDA PMID:21669198; IEA; ISS PMID:10747018; ISS PMID:11414770
- PYCARD: located in, IDA PMID:23229815; IEA
- COG3: located in, NAS PMID:27066481; TAS
- USP32 (ubiquitin specific peptidase 32): located in, EXP PMID:20549504; IEA
- MAPKAP1: located in, EXP PMID:17303383; IEA
- MBTPS1: is active in, EXP PMID:9990022; IDA PMID:9990022 | located in, EXP PMID:34349020; TAS; IEA
- LYSMD3: located in, IDA PMID:37116706
- KDELR2: located in, IDA PMID:1325562; IDA PMID:18086916; TAS; IEA
- WLS: located in, EXP PMID:18160347; IDA PMID:24768165; TAS; IEA
- ASAH2: located in, EXP PMID:30154232; IEA
- ARFGAP2: is active in, IDA PMID:20858901; IDA PMID:39947179 | located in, IEA
- MARCHF9: located in, EXP PMID:14722266; IEA
- LRRK2: located in, EXP PMID:16321986; EXP PMID:23395371; IEA
- GBP3: located in, EXP PMID:21151871; IEA
- ATP6V1A: located in, NAS PMID:32001091
- SLC35D2: is active in, IDA PMID:15082721; IBA | located in, TAS; IEA

Genes annotated directly: is active in, IBA | located in, IEA (10):
- B3GALNT2 (beta-1,3-N-acetylgalactosaminyltransferase 2)
- B3GALT9 (beta-1,3-galactosyltransferase 9)
- B3GAT2 (beta-1,3-glucuronyltransferase 2)
- B3GNT9 (UDP-GlcNAc:betaGal beta-1,3-N-acetylglucosaminyltransferase 9)
- LMAN2 (lectin, mannose binding 2)
- LMAN2L (lectin, mannose binding 2 like)
- MYMX (myomixer, myoblast fusion factor)
- SLC71A1 (solute carrier family 71 member 1)
- SYS1
- UNC50

Genes annotated directly: located in, ISS; IEA (43):
ABCA5 ABCA7 CADM4 CLSTN2 CLSTN3 CSPG5 DBNL DHH DOP1A ECE2 EEF1AKMT4-ECE2 ENTPD6 FZD5 GABARAP GBA2 GCNT7 GFY GIMAP1 GLCE IHH LPCAT1 LPCAT2 MGAT4D MMGT1 MOSPD1
MTCL2 MYMK NIPAL1 OTOF PANX2 PDCD10 PLD1 RAB12 SERINC3 STX12 SVIP TLCD3B TMEM165 TMEM50B TRAPPC4 WSCD1 WSCD2 ZDHHC12

Genes annotated directly: is active in, IBA (29):
SLC35D4, SLC35E1, SAMD8, PCSK4, SLC35D1, TMEM181, IFT27, SH3BP5, SLC35B1, RGP1, PCSK5, TVP23A, SLC35E2A, HUWE1, SLC35D3, RNF175, ERGIC3, LDLRAD4, TVP23B, SLC35E4, SLC35E3, TVP23C, SRGN, TEX261, SCFD1,
SLC35E2B, SLC35H1, RNF121, LMAN1L

Genes annotated directly: located in, TAS (114):
ST3GAL4, SGCE, AP1M1, CD274, TMED7, HS6ST1, TLR7, PDGFD, RAB8A, ST6GAL2, AP1S1, TMEM115, AGPAT3, TMED9, ARRB1, EXTL3, TLR3, C1GALT1C1, GBF1, HLA-DPA1, ADAM17, PLEKHA8, PDGFC, HLA-DQB2, HLA-DRB4,
TRIP11, SGCZ, GOLGA2, FUT1, MIB2, GALNT1, DNM2, OPTN, HLA-DQA2, BSG, INS, SLC9A7, DSEL, HLA-DRB5, ATF6B, AP1B1, NDST1, RAB39A, ZDHHC11, TMED2, RAB41, SSPN, ST3GAL1, CD55, FUT3,
IFT20, TLR8, UNC93B1, FUT5, AP1S3, MGAT3, EXTL2, SH3GL2, PDGFB, NOS3, HLA-DRA, GORASP1, FOLR1, AP1M2, CHPF, FIG4, FUT4, HLA-DQB1, PKD1, SGCD, GALNT3, RHOD, PDGFA, NCAM1, FUT7,
ARF3, DAG1, C1GALT1, B2M, KRAS, HLA-DRB3, FUT2, SGCA, SLC30A8, NOSIP, TMED3, CDH1, ZDHHC5, HLA-DPB1, RHO, CREB3L3, VAC14, PLEKHA3, SGCB, HLA-DRB1, AP1G1, ST3GAL3, PROS1, RAB1A, RAB33A,
CHSY1, ABO, WIPI1, CD74, SLC33A1, HLA-DQA1, HS6ST2, CD59, RAB1B, CHSY3, FUT8, GJA1, FUT6, AP1S2

Genes annotated directly: located in, IEA (96):
ABCG1 AGTRAP AP3D1 ARHGAP21 ARL3 ATP8A2 CAMK1G CAV2 CAV3 CD1E CLCN5 CNIH1 COP1 CORO7 CREB3L4 DENND5A DYNAP EGFR ERC1 FNDC3A GAD2 GALNT16 GALNT17 GALNT18 GALNTL6
GASK1B GBGT1 GCC1 GCNT2 GNPNAT1 GOLGA7B GOLPH3 GOLT1A GOLT1B GPER1 HHAT HS3ST4 IFNGR2 IL15RA INPP5E KIF13A LEPROT LLGL1 LMTK3 LST1 MANEAL MARCHF4 MFNG MPHOSPH9 MPP4
MYO18A NDFIP1 NDST3 NDST4 PARM1 PLCE1 POFUT3 POFUT4 PRKCI PRKN QPCTL RAB11FIP5 RAB21 RAB29 RAB9A RAP1GAP RASGRP1 RFNG RHBDD2 RIC3 RND3 RNF24 SCAMP3 SCARA3 SEC16A
SEC16B SEC23A SHH SLC16A13 SLC50A1 SNAPIN SPPL2B STX10 STX18 SYBU TMBIM4 TMEM130 TMEM132A TMEM167A TMEM167B TMEM59L TMEM87B TMF1 TNKS2 TRAPPC3 ZDHHC23

Genes annotated directly: located in, TAS; IEA (78):
A4GNT B4GALNT2 B4GALT2 B4GALT3 B4GALT5 B4GALT6 B4GALT7 BET1L CHPF2 CHST1 CHST11 CHST13 CHST14 CHST15 CHST3 CHST6 CHST7 CHST8 CHST9 CUX1 CYTH1 CYTH2 CYTH3 CYTH4 EBAG9
GAL3ST1 GALNT10 GALNT11 GALNT12 GALNT13 GALNT14 GALNT15 GALNT4 GALNT5 GALNT7 GALNT9 GCNT3 GCNT4 GOLIM4 HLA-A HLA-B HLA-C HLA-G HLA-H HRAS HS3ST2 HS3ST3A1 HS3ST3B1 HS3ST5 HS3ST6
IL17RD LFNG MGAT4C NDST2 NOTCH1 NOTCH2 NOTCH3 NOTCH4 PIKFYVE RAB36 SEC22B SREBF1 ST3GAL5 ST3GAL6 ST6GALNAC2 ST6GALNAC3 ST6GALNAC4 ST6GALNAC5 ST6GALNAC6 ST8SIA1 ST8SIA3 ST8SIA6 STX16 UST VTI1A
XYLT2 YKT6 ZDHHC21

Genes annotated directly: located in, TAS; ISS; IEA (12):
- MGAT5B (alpha-1,6-mannosylglycoprotein 6-beta-N-acetylglucosaminyltransferase B)
- MGAT4A (alpha-1,3-mannosyl-glycoprotein 4-beta-N-acetylglucosaminyltransferase A)
- SNAP29 (synaptosome associated protein 29)
- MGAT5 (alpha-1,6-mannosylglycoprotein 6-beta-N-acetylglucosaminyltransferase)
- MGAT4B (alpha-1,3-mannosyl-glycoprotein 4-beta-N-acetylglucosaminyltransferase B)
- CHST10 (carbohydrate sulfotransferase 10)
- HS2ST1 (heparan sulfate 2-O-sulfotransferase 1)
- GALNT6 (polypeptide N-acetylgalactosaminyltransferase 6)
- PITPNB (phosphatidylinositol transfer protein beta)
- GALNT8 (polypeptide N-acetylgalactosaminyltransferase 8)
- FUT9 (fucosyltransferase 9)
- ST8SIA5 (ST8 alpha-N-acetyl-neuraminide alpha-2,8-sialyltransferase 5)

Genes annotated directly: is active in, IBA | located in, TAS; IEA (18):
B3GNT4, B3GAT3, MAN2A2, B3GNT3, B3GALT2, RAB2A, B3GNT7, VPS45, MAN2A1, GOLGA5, B3GNT6, MAN1A1, B3GALT5, B3GALNT1, MAN1A2, B3GNT5, B3GNT2, B3GALT1

Genes annotated directly: is active in, IBA | located in, ISS; IEA (5):
ZDHHC13, HPD, B3GNT8, RAB2B, B3GAT1

Genes annotated directly: located in, ISS (5):
ABHD14A, ATG9B, CDC42, CHP1, MAPK8IP3

Shown not to apply (1):
- RFFL (ring finger and FYVE like domain containing E3 ubiquitin protein ligase): located in, IDA PMID:18450452

Complexes and other annotated entities (10):
- COPI vesicle coat complex, COPG1-COPZ1 variant: located in, NAS PMID:33378371
- COPI vesicle coat complex, COPG1-COPZ2 variant: located in, NAS PMID:33378371
- COPI vesicle coat complex, COPG2-COPZ1 variant: located in, NAS PMID:33378371
- Fukutin-FKRP-TMEM5 multienzyme complex: located in, IDA PMID:29477842
- Gamma-secretase complex, APH1A-PSEN2 variant: located in, NAS PMID:15274632
- Gamma-secretase complex, APH1B-PSEN1 variant: located in, NAS PMID:15274632
- Gamma-secretase complex, APH1B-PSEN2 variant: located in, NAS PMID:15274632
- Lactose synthase complex: located in, NAS PMID:34125364
- Vacuolar proton translocating ATPase complex, ATP6V0A2 variant: located in, NAS PMID:32001091
- VAPA-OSBP complex: located in, IDA PMID:24209621

Further genes annotated to more specific terms (4):
C3 CFB CFP HID1

GO term: Golgi membrane
The lipid bilayer surrounding any of the compartments of the Golgi apparatus.
Identifier: GO:0000139
Synonyms: Golgi apparatus membrane
Parent terms: is a bounding membrane of organelle; part of Golgi apparatus
Child terms with annotated genes: cytoplasmic side of Golgi membrane (4)
